Sox9
Rattus norvegicus, miEAA, TransmiR Transcription factors precursor

microRNAs (3):
rno-mir-297, rno-mir-140, rno-mir-3075
